APPL1 (Homo sapiens): relations recorded in curated interaction databases

APPL1 interacts with ACE2 (BioGRID) [PMID 34709727]; ACTN2 (IntAct/BioGRID) [PMID 23414517]; ACTR2 (BioGRID) [PMID 35271311]; ADI1 (IntAct/BioGRID) [PMID 32296183]; ADIPOR1 (IntAct/BioGRID/HPRD) [PMID 16622416, 23762377]; ADIPOR2 (IntAct/BioGRID) [PMID 16622416]; AGL (IntAct/BioGRID) [PMID 23414517]; AKT1 (BIND/IntAct/BioGRID/HPRD) [PMID 10490823, 12621049, 25241761, 25814554, 29523594]; AKT2 (BIND/BioGRID/HPRD) [PMID 10490823, 17030088]; ANKRD1 (IntAct/BioGRID) [PMID 23414517]; ANXA6 (BioGRID) [PMID 35831314]; APPL2 (IntAct/BioGRID/HPRD) [PMID 15016378, 16189514, 17030088, 18034774, 23414517, 24879834 and 6 more]; AQP9 (BioGRID) [PMID 33961781]; AR (BioGRID) [PMID 12621049]; ARL14EP (BioGRID) [PMID 35271311]; ARL3 (BioGRID) [PMID 35271311]; ARL6IP6 (BioGRID) [PMID 35271311]; ARL8B (BioGRID) [PMID 35271311]; ARPC1A (BioGRID) [PMID 35271311]; ARPC2 (BioGRID) [PMID 35271311]; ATG9A (BioGRID) [PMID 34369648]; ATP2A1 (IntAct/BioGRID) [PMID 23414517]; BATF3 (IntAct/BioGRID) [PMID 25814554]; BCAR1 (BioGRID) [PMID 35271311]; BET1 (IntAct/BioGRID) [PMID 29568061].
APPL1 interacts with BIN1 (IntAct/BioGRID) [PMID 23414517]; BRWD1 (IntAct/BioGRID) [PMID 25814554]; BSG (BioGRID) [PMID 34709727]; C10orf88 (BioGRID) [PMID 33961781]; C18orf21 (BioGRID) [PMID 33961781]; C1QTNF9 (IntAct/BioGRID) [PMID 23414517]; CAMSAP3 (BioGRID) [PMID 35271311]; CBL (IntAct/BioGRID) [PMID 25814554, 36470425]; CBLB (IntAct/BioGRID) [PMID 25814554]; CFTR (IntAct) [PMID 36012204]; CIPC (IntAct/BioGRID) [PMID 23414517]; CLTA (IntAct/BioGRID) [PMID 27173435]; CLTB (IntAct/BioGRID) [PMID 27173435]; CLUH (BioGRID) [PMID 22863883]; CMTM4 (IntAct/BioGRID) [PMID 21988832]; CTNNB1 (IntAct) [PMID 20195357]; CTTNBP2 (IntAct/BioGRID) [PMID 23414517]; CUL4A (BioGRID) [PMID 32235678]; DACT1 (IntAct/BioGRID) [PMID 23414517]; DCC (BioGRID/HPRD) [PMID 12011067]; DLG4 (BioGRID) [PMID 27300007]; DNM2 (IntAct/BioGRID) [PMID 23414517]; DOK2 (IntAct/BioGRID) [PMID 25814554]; DOK3 (IntAct/BioGRID) [PMID 25814554]; DOK7 (IntAct/BioGRID) [PMID 25814554].
APPL1 interacts with DPYSL5 (IntAct/BioGRID) [PMID 21988832]; DST (IntAct/BioGRID) [PMID 23414517]; DTNA (IntAct/BioGRID) [PMID 23414517]; DTX3L (BioGRID) [PMID 33961781]; DYSF (IntAct/BioGRID) [PMID 23414517]; EEA1 (IntAct/BioGRID) [PMID 29568061]; EGFR (IntAct/BioGRID) [PMID 16273093, 35384245]; EIF3CL (IntAct/BioGRID) [PMID 27173435]; ELAVL1 (BioGRID) [PMID 19322201]; EPHA2 (IntAct/BioGRID) [PMID 35384245]; EPHA5 (IntAct/BioGRID) [PMID 35384245]; EPHA7 (IntAct/BioGRID) [PMID 35384245]; FAM133A (BioGRID) [PMID 33961781]; FAM167A (IntAct/BioGRID) [PMID 28514442, 33961781]; FARS2 (IntAct/BioGRID) [PMID 25416956, 31515488, 32296183]; FBXO32 (BioGRID) [PMID 33462405]; FGFR1 (IntAct/BioGRID) [PMID 35384245]; FGFR4 (IntAct/BioGRID) [PMID 35384245]; FHIP1A (IntAct/BioGRID) [PMID 34882091]; FHIP1B (IntAct/BioGRID) [PMID 34882091]; FSHR (BioGRID/HPRD) [PMID 15070827, 15196694]; GABARAPL1 (IntAct) [PMID 37219487]; GABARAPL2 (IntAct) [PMID 37219487]; GATAD2B (IntAct) [PMID 15016378]; GIPC1 (IntAct/BioGRID) [PMID 29467281, 33961781].
APPL1 interacts with GIPC2 (IntAct/BioGRID) [PMID 26186194, 28514442, 33961781]; GPC3 (IntAct/BioGRID) [PMID 23414517]; HDAC1 (IntAct/BioGRID) [PMID 15016378, 19686092, 25241761]; HDAC2 (IntAct/BioGRID) [PMID 15016378, 19686092, 23752268]; HDAC3 (IntAct/BioGRID) [PMID 23752268, 29523594]; HDAC5 (IntAct/BioGRID) [PMID 23752268]; HSPB1 (IntAct/BioGRID) [PMID 23414517]; ID1 (IntAct/BioGRID) [PMID 25814554]; IFITM1 (BioGRID) [PMID 34709727]; IFITM3 (BioGRID) [PMID 34709727]; IGF1R (BioGRID) [PMID 29523594]; INO80E (IntAct/BioGRID) [PMID 25814554]; KCNJ2 (IntAct) [PMID 32541000]; KLF15 (IntAct/BioGRID) [PMID 25814554]; KLHL2 (IntAct/BioGRID) [PMID 28514442, 33961781]; KRAS (BioGRID) [PMID 35271311]; KXD1 (IntAct/BioGRID) [PMID 21988832]; LAMP1 (IntAct/BioGRID) [PMID 29568061]; LAMTOR1 (BioGRID) [PMID 34079125]; LMAN1 (BioGRID) [PMID 33961781]; LPAR1 (BioGRID) [PMID 23145131]; LRP2 (IntAct) [PMID 21971085]; LUC7L (IntAct/BioGRID) [PMID 23414517]; MAGEA9 (IntAct/BioGRID) [PMID 25416956, 31515488, 33961781]; MAGEA9B (IntAct/BioGRID) [PMID 25416956, 31515488, 33961781].
APPL1 interacts with MAGEC3 (IntAct/BioGRID) [PMID 25814554]; MAP1LC3A (IntAct) [PMID 37219487]; MAP1LC3B (IntAct) [PMID 37219487]; MAP1LC3C (IntAct) [PMID 37219487]; MAP3K1 (BioGRID) [PMID 25260751]; MARF1 (BioGRID) [PMID 35271311]; MAX (BIND) [PMID 12808131]; MBD3 (IntAct) [PMID 15016378]; MEOX1 (IntAct/BioGRID) [PMID 25416956]; MS4A10 (BioGRID) [PMID 33961781]; MTA2 (IntAct/BioGRID/HPRD) [PMID 15016378, 19686092]; MYC (BIND) [PMID 12808131]; MYCBP2 (IntAct/BioGRID) [PMID 23414517]; MYH3 (IntAct/BioGRID) [PMID 23414517]; MYO6 (IntAct/BioGRID) [PMID 29467281]; NRP1 (BioGRID) [PMID 34709727]; NRSN1 (BioGRID) [PMID 33961781]; NTRK1 (IntAct/BioGRID) [PMID 25921289, 35384245]; NTRK2 (IntAct/BioGRID) [PMID 35384245]; NTRK3 (IntAct/BioGRID) [PMID 35384245]; OCRL (IntAct/BioGRID) [PMID 21378754, 27173435]; PDGFRA (IntAct/BioGRID) [PMID 35384245]; PHAF1 (IntAct/BioGRID) [PMID 26186194, 28514442, 33961781]; PIK3CA (BIND/IntAct/BioGRID/HPRD) [PMID 10490823, 25241761]; PIK3R1 (IntAct/BioGRID) [PMID 12621049, 25814554].
APPL1 interacts with PIK3R2 (IntAct/BioGRID) [PMID 25814554]; PLEKHA4 (BioGRID) [PMID 31091453]; PLEKHF2 (IntAct/BioGRID) [PMID 19060904]; PNMA5 (IntAct/BioGRID) [PMID 32296183]; PRKCZ (BioGRID) [PMID 26583432]; PRKN (BioGRID) [PMID 35256949, 35987950]; PRNP (IntAct/BioGRID) [PMID 29791485]; RAB21 (IntAct/BioGRID) [PMID 17581628]; RAB22A (IntAct) [PMID 17581628]; RAB5A (IntAct/BioGRID/HPRD) [PMID 15016378, 16622416, 17581628, 18034774, 29568061, 32296183 and 1 more]; RAB5C (IntAct) [PMID 25266290]; RBBP4 (IntAct/BioGRID) [PMID 15016378, 19686092]; RBBP7 (IntAct/BioGRID/HPRD) [PMID 15016378, 19686092]; RELCH (BioGRID) [PMID 22863883]; RHEBL1 (IntAct/BioGRID) [PMID 25416956]; RHOB (BioGRID) [PMID 34079125]; RNMT (BioGRID) [PMID 35831314]; RPH3A (BioGRID) [PMID 33961781]; RPRD1B (BioGRID) [PMID 35831314]; RSPH1 (IntAct) [PMID 35914814]; RTCB (IntAct/BioGRID) [PMID 25814554]; RUVBL2 (BioGRID) [PMID 19433865]; RXRB (IntAct) [PMID 20195357]; SCAPER (IntAct/BioGRID) [PMID 25814554]; SEPTIN8 (BioGRID) [PMID 35831314].
APPL1 interacts with SH2D2A (IntAct/BioGRID) [PMID 25814554]; SOCS6 (IntAct/BioGRID) [PMID 25814554]; SPART (IntAct/BioGRID) [PMID 23414517]; STIP1 (BioGRID) [PMID 33239621]; STX6 (BioGRID) [PMID 34079125]; SYNE1 (BioGRID) [PMID 23414517]; SYNE2 (IntAct/BioGRID) [PMID 23414517]; TAF1 (BIND) [PMID 12808131]; TGFA (IntAct) [PMID 15016378]; TGFBR1 (BioGRID) [PMID 26583432]; TGFBRAP1 (IntAct) [PMID 25266290]; TGOLN2 (IntAct/BioGRID) [PMID 29568061]; TIPARP (BioGRID) [PMID 35439318]; TMEM17 (IntAct/BioGRID) [PMID 26638075]; TP53 (IntAct/BioGRID) [PMID 25814554, 32807901]; TP53BP2 (BioGRID) [PMID 32296183]; TPCN2 (IntAct/BioGRID) [PMID 28514442, 33961781]; TRAF2 (IntAct/BioGRID/HPRD) [PMID 16189514, 25241761, 31515488]; TRAF6 (BioGRID) [PMID 23909487]; TRAPPC11 (BioGRID) [PMID 35271311]; TRAPPC2 (BioGRID) [PMID 35271311]; TRAPPC2B (BioGRID) [PMID 35271311]; TRIM67 (BioGRID) [PMID 36215168]; TTC4 (BioGRID) [PMID 22863883]; TUBB3 (BioGRID) [PMID 26583432].
APPL1 interacts with UBA1 (IntAct) [PMID 25260751]; UBE2N (IntAct) [PMID 25260751]; UBE2O (IntAct/BioGRID) [PMID 25416956, 32296183]; UBE2V1 (IntAct) [PMID 25260751]; VCP (BioGRID) [PMID 23383273]; YWHAB (BioGRID) [PMID 35271311]; YWHAE (BioGRID) [PMID 35271311]; YWHAG (BioGRID) [PMID 35271311]; YWHAH (BioGRID) [PMID 35271311]; YWHAQ (BioGRID) [PMID 35271311]; YWHAZ (BioGRID) [PMID 35271311]; ZNF829 (IntAct/BioGRID) [PMID 25814554]; ZNF830 (IntAct/BioGRID) [PMID 28514442, 33961781]; ZRANB1 (BioGRID) [PMID 35944360].
APPL1 is in a complex with AKT1 (CORUM) [PMID 12621049, 29523594]; AR (CORUM) [PMID 12621049]; HDAC3 (CORUM) [PMID 29523594].